Organism: Caenorhabditis elegans
Source: Gene Ontology annotations
Aspect: molecular function
Evidence codes: IBA biological aspect of ancestor; IDA direct assay; IEA electronic annotation

Genes annotated directly (4):
- ubxn-1 (UBX domain-containing protein 1): enables, IDA PMID:20977550; IBA
- ubxn-2 (SEP domain-containing protein;UBX domain-containing protein;UBX domain-containing protein 2): enables, IDA PMID:20977550
- ubxn-3 (UBX domain-containing protein 3): enables, IDA PMID:20977550
- Y55F3AM.9 (Ubiquitin carboxyl-terminal hydrolase): enables, IEA

GO term: K48-linked polyubiquitin modification-dependent protein binding
Binding to a protein upon poly-ubiquitination formed by linkages between lysine residues at position 48 in the target protein.
Identifier: GO:0036435
Parent terms: is a polyubiquitin modification-dependent protein binding
